Gene set: GOBP_CELLULAR_RESPONSE_TO_HEPATOCYTE_GROWTH_FACTOR_STIMULUS
Species: Mus musculus
Database: MSigDB 2026.2.Mm, GO biological process
Description: cellular response to hepatocyte growth factor stimulus
Exact source: GO:0035729

Members (18):
- Casr (calcium-sensing receptor)
- Gclc (glutamate-cysteine ligase, catalytic subunit)
- Med1 (mediator complex subunit 1)
- Hgf (hepatocyte growth factor)
- Nrp1 (neuropilin 1)
- Bcar1 (breast cancer anti-estrogen resistance 1)
- Crebbp (CREB binding protein)
- Gsk3b (glycogen synthase kinase 3 beta)
- Il10 (interleukin 10)
- Appl2 (adaptor protein, phosphotyrosine interaction, PH domain and leucine zipper containing 2)
- Vil1 (villin 1)
- Gclm (glutamate-cysteine ligase, modifier subunit)
- Appl1 (adaptor protein, phosphotyrosine interaction, PH domain and leucine zipper containing 1)
- Lgmn (legumain)
- Creb1 (cAMP responsive element binding protein 1)
- Rela (Rela proto-oncogene, NFKB subunit)
- Il6 (interleukin 6)
- Adamts12 (ADAM metallopeptidase with thrombospondin type 1 motif 12)
